# regulation of sodium ion transport (GO:0002028)

Organism: Drosophila melanogaster
Source: FlyEnrichr library GO Biological Process GeneRIF Predicted zscore
Set type: genes predicted for the term from their co-expression with genes already linked to it

Genes (84):
- AMPKalpha (AMP-activated protein kinase alpha subunit)
- AP-2alpha (Adaptor Protein complex 2, alpha subunit)
- Asx (Additional sex combs)
- bab2 (bric a brac 2)
- beta-Spec (beta Spectrin)
- boss (bride of sevenless)
- brp (bruchpilot)
- bs (blistered)
- Ca-alpha1D (Ca[2+]-channel protein alpha[[1]] subunit D)
- cac (cacophony)
- Cadps (Calcium-dependent secretion activator)
- Calx (Na/Ca-exchange protein)
- CanA1 (Calcineurin A1)
- csw (corkscrew)
- Dab (Disabled)
- DCTN1-p150 (Dynactin 1, p150 subunit)
- didum (dilute class unconventional myosin)
- DMAP1 (DNA methyltransferase 1 associated protein 1)
- dnr1 (defense repressor 1)
- DopEcR (Dopamine/Ecdysteroid receptor)
- Dscam2 (Down syndrome cell adhesion molecule 2)
- EndoA (Endophilin A)
- Fife (fife)
- flfl (falafel)
- Fur1 (Furin 1)
- Ggamma1 (G protein gamma subunit 1)
- GluClalpha (Glutamate-gated chloride channel subunit alpha)
- Gr33a (Gustatory receptor 33a)
- hiw (highwire)
- hppy (happyhour)
- Ir84a (Ionotropic receptor 84a)
- Khc-73 (Kinesin heavy chain 73)
- lap (like-AP180)
- Letm1 (Leucine zipper and EF-hand containing transmembrane protein 1)
- LIMK1 (LIM domain kinase 1)
- List (Lithium-inducible SLC6 transporter)
- LpR2 (Lipophorin receptor 2)
- Marf (Mitochondrial assembly regulatory factor)
- Mhcl (Myosin heavy chain-like)
- milt (milton)
- Mmp2 (Matrix metalloproteinase 2)
- Mob2 (Mob2)
- mon2 (monensin sensitivity 2)
- na (narrow abdomen)
- NaCP60E (Na channel protein 60E)
- Nmdar1 (NMDA receptor 1)
- nompC (no mechanoreceptor potential C)
- oc (ocelliless)
- Or49a (Odorant receptor 49a)
- oxt (peptide O-xylosyltransferase)
- pan (pangolin)
- pasha (partner of drosha)
- Pi4KIIIalpha (Phosphatidylinositol 4-kinase III alpha)
- Piezo (piezo)
- qvr (quiver)
- ras (raspberry)
- Rbp (RIM-binding protein)
- rg (rugose)
- RhoGAP100F (Rho GTPase activating protein at 100F)
- rtp (retinophilin)
- RyR (Ryanodine receptor)
- sca (scabrous)
- Scr (Sex combs reduced)
- sdt (stardust)
- sgg (shaggy)
- Sh (Shaker)
- shot (short stop)
- siz (schizo)
- sky (skywalker)
- sli (slit)
- slo (slowpoke)
- spir (spire)
- Spt5 (Spt5)
- su(Hw) (suppressor of Hairy wing)
- syd (sunday driver)
- Syn (Synapsin)
- Syt1 (Synaptotagmin 1)
- tim (timeless)
- tn (thin)
- Treh (Trehalase)
- tutl (turtle)
- unc79 (uncoordinated 79)
- unc80 (uncoordinated 80)
- Vav (Vav guanine nucleotide exchange factor)
